# tRNA (cytosine-5-)-methyltransferase activity (GO:0016428)

Organism: Mus musculus
Source: miEAA, GO Annotations indirect mature

microRNAs (17):
- mmu-miR-1187
- mmu-miR-124-3p
- mmu-miR-466a-5p
- mmu-miR-466b-5p
- mmu-miR-466c-5p
- mmu-miR-466d-5p
- mmu-miR-466e-5p
- mmu-miR-466h-5p
- mmu-miR-466i-5p
- mmu-miR-466j
- mmu-miR-466k
- mmu-miR-466l-5p
- mmu-miR-466m-5p
- mmu-miR-466n-5p
- mmu-miR-466o-5p
- mmu-miR-466p-5p
- mmu-miR-669m-5p
